Organism: Homo sapiens
Source: DisGeNET, curated associations
Class: Sign or Symptom

Associated genes (49):
- ADM (adrenomedullin): score 0.30; CTD; 1 papers
- AKT1 (AKT serine/threonine kinase 1): score 0.30; CTD; 1 papers
- ALB (albumin): score 0.30; CTD; 1 papers
- AQP1 (aquaporin 1 (Colton blood group)): score 0.30; CTD; 1 papers
- AVP (arginine vasopressin): score 0.30; CTD; 2 papers
- BDKRB1 (bradykinin receptor B1): score 0.30; CTD; 1 papers
- BDKRB2 (bradykinin receptor B2): score 0.30; CTD; 1 papers
- CACNA2D1 (calcium voltage-gated channel auxiliary subunit alpha2delta 1): score 0.30; CTD; 1 papers
- CNR1 (cannabinoid receptor 1): score 0.30; CTD; 1 papers
- COMT (catechol-O-methyltransferase): score 0.30; CTD; 1 papers
- CRH (corticotropin releasing hormone): score 0.30; CTD; 1 papers
- CSF2 (colony stimulating factor 2): score 0.30; CTD; 1 papers
- CSF3 (colony stimulating factor 3): score 0.30; CTD; 3 papers
- DRD2 (dopamine receptor D2): score 0.30; CTD; 1 papers
- EDN1 (endothelin 1): score 0.30; CTD; 2 papers
- GCH1 (GTP cyclohydrolase 1): score 0.30; CTD; 1 papers
- GRIN1 (glutamate ionotropic receptor NMDA type subunit 1): score 0.30; CTD; 1 papers
- HCRT (hypocretin neuropeptide precursor): score 0.30; CTD; 1 papers
- HGF (hepatocyte growth factor): score 0.30; CTD; 1 papers
- NRG1 (neuregulin 1): score 0.30; CTD; 1 papers
- HOXD1 (homeobox D1): score 0.30; CTD; 1 papers
- HRH1 (histamine receptor H1): score 0.30; CTD; 2 papers
- HTR1A (5-hydroxytryptamine receptor 1A): score 0.30; CTD; 1 papers
- HTR7 (5-hydroxytryptamine receptor 7): score 0.30; CTD; 1 papers
- IFNA2 (interferon alpha 2): score 0.30; CTD; 1 papers
- IL1RN (interleukin 1 receptor antagonist): score 0.30; CTD; 1 papers
- IL2 (interleukin 2): score 0.30; CTD; 1 papers
- KNG1 (kininogen 1): score 0.30; CTD; 7 papers
- NPPA (natriuretic peptide A): score 0.30; CTD; 1 papers
- NPPB (natriuretic peptide B): score 0.30; CTD; 1 papers
- NPR1 (natriuretic peptide receptor 1): score 0.30; CTD; 1 papers
- NTSR1 (neurotensin receptor 1): score 0.30; CTD; 1 papers
- OPRK1 (opioid receptor kappa 1): score 0.30; CTD; 1 papers
- OXT (oxytocin/neurophysin I prepropeptide): score 0.30; CTD; 2 papers
- PDYN (prodynorphin): score 0.30; CTD; 2 papers
- PENK (proenkephalin): score 0.30; CTD; 1 papers
- PNOC (prepronociceptin): score 0.30; CTD; 1 papers
- POMC (proopiomelanocortin): score 0.30; CTD; 3 papers
- SLC9A1 (solute carrier family 9 member A1): score 0.30; CTD; 1 papers
- TAC1 (tachykinin precursor 1): score 0.30; CTD; 3 papers
- TNF (tumor necrosis factor): score 0.30; CTD; 2 papers
- TRH (thyrotropin releasing hormone): score 0.30; CTD; 1 papers
- VIP (vasoactive intestinal peptide): score 0.30; CTD; 1 papers
- TRPV1 (transient receptor potential cation channel subfamily V member 1): score 0.30; CTD; 4 papers
- TRPA1 (transient receptor potential cation channel subfamily A member 1): score 0.30; CTD; 1 papers
- HTR3B (5-hydroxytryptamine receptor 3B): score 0.30; CTD; 1 papers
- PROKR1 (prokineticin receptor 1): score 0.30; CTD; 1 papers
- PLCB1 (phospholipase C beta 1): score 0.30; CTD; 1 papers
- DISC1 (DISC1 scaffold protein): score 0.30; CTD; 1 papers

Disease: Ache
UMLS: C0234238
